Organism: Drosophila melanogaster
Source: FlyEnrichr library GO Biological Process GeneRIF
Set type: genes linked to the term through PubMed papers that mention both

Genes (13):
192347, AdamTS-A, AMPKalpha, Gfrl, hb, Lapsyn, mav, N, Notum, Ret, spz3, wfs1, wg

Set: glial cell development (GO:0021782)
